cataract 10 multiple types
Mus musculus, Alliance of Genome Resources disease annotations

A cataract that has material basis in heterozygous mutation in the CRYBA1 gene on chromosome 17q11.

Identifier: DOID:0110258
Synonyms: CRYBA1-RELATED DISORDER; CTRCT10
Parent terms: is a autosomal dominant disease; is a cataract
Evidence codes: IEA electronic annotation; TAS traceable author statement

Associated genes (1):
- Cryba1 (crystallin, beta A1): implicated, TAS (Cryba1<Po1>) PMID:10585769 | implicated via orthology, IEA based on CRYBA1 (Hsa)
